# lin-13 (Zinc finger protein lin-13) (part 1 of 2)

Organism: Caenorhabditis elegans
Source: GTRD 18.06
Method: at least one ChIP-seq meta-cluster of the factor in the promoter, -1000 to +100 bp from the transcription start site

Bound genes (5779):
unc-33, Y71H2B.8, K08F9.4, 21ur-9266, Y57G11C.23, C47C12.8, exoc-7, heri-1, tif-1A, W04C9.4, riok-1, Y62F5A.15, T19E7.29, pde-6, T04C10.7, C50B6.3, Y50D7A.10, C39B5.6, Y47G6A.13, fau-1, Y41E3.1, F09E5.11, F25F2.1, 21ur-15024, cox-6C,
B0412.7, 21ur-10402, 21ur-14890, sec-3, C15C6.3, C25A11.2, Y38E10A.24, C04C11.8, 21ur-822, W01H2.6, clc-10, clsp-1, wago-10, 21ur-6299, abhd-11.2, suco-1, R05F9.14, Y77E11A.7, 21ur-8108, C37A5.t1, 21ur-9919, 21ur-4017, F22D6.8, K04C2.10, lin-15B,
K07C10.t1, rpl-34, C24E9.1, tir-1, idpp-2, lgc-25, acs-2, 21ur-12848, C29F7.t2, mod-5, ostb-1, Y22D7AL.t4, rom-4, C48D1.11, Y106G6H.16, Y54G9A.8, F39B2.14, crt-1, plrg-1, 21ur-2759, ptr-22, 21ur-7423, nape-2, ssb-1, exo-3,
F14D1.3, T28B11.17, best-18, gut-2, ccep-135, sin-3, ZK1010.10, 21ur-15058, F39B2.3, F38G1.5, B0399.t7, Y39B6A.13, Y73B3A.29, Y38F2AR.3, B0457.17, 21ur-4486, Y43F8B.20, W06A11.4, F08G2.10, F54F7.6, 21ur-12370, R151.12, mrpl-23, gba-2, Y53F4B.19,
Y71F9AL.9, K02A4.9, Y71H2AM.3, lsm-6, nstp-6, ubh-2, F28H6.t1, plpp-1.2, mir-1833, T24H10.1, slc-36.1, mir-5592.1, C54E4.7, M142.3, pgph-3, cpz-1, C49A1.16, cct-1, Y73B3A.21, Y48G9A.18, lin-66, tbck-1, C01B9.5, pak-2, C04G6.15,
K08H2.3, Y48B6A.21, R03E9.7, arl-8, R148.4, Y56A3A.31, C55A6.1, C14F5.11, swsn-6, 21ur-409, srj-49, 21ur-6245, F59C12.t3, C43G2.30, hsp-110, 21ur-5253, osta-3, 21ur-6204, Y92C3A.4, sgo-1, rpl-12, 21ur-3824, R05D7.3, rps-15A, 21ur-12380,
21ur-13357, nmat-2, fbxa-191, sqst-1, Y62F5A.12, sop-3, F49F1.17, 21ur-14129, snx-3, Y34D9A.3, Y54G9A.5, T20F10.2, Y32B12B.2, F53A3.8, Y15E3A.13, 21ur-6372, Y43F8A.t1, F40G9.6, cwf-19L2, Y51H7C.19, R05G6.18, Y39B6A.74, T28B11.14, ZK1067.10, atf-7,
T20B3.14, C29A12.1, unc-59, 21ur-12621, tbc-11, tba-7, 21ur-1627, act-2, R06C1.4, sly-1, F42D1.t1, cnb-1, sdz-32, Y113G7A.t3, 21ur-13458, Y26G10.4, fbxb-58, F02E9.1, ooc-5, F38A1.8, cyp-13A2, F32B4.t1, Y35H6.3, Y23H5B.7, spig-12,
memb-1, C33G3.t3, sep-1, crn-1, F18A11.12, Y105E8B.6, perm-5, 21ur-13468, Y70C5C.1, hst-2, F28B1.13, anr-50, H17B01.t4, mrpl-55, 21ur-12603, 21ur-5467, nas-10, K01G5.10, T27F6.7, phb-1, nono-1, use-1, mcm-4, pph-4.1, 21ur-8223,
herd-1, W02H5.11, cyb-1, emc-6, Y71G12B.30, mir-273, C48D1.1, prdx-2, pfd-6, Y71H2AM.12, xpf-1, C52E4.7, rexd-1, T04C12.24, blos-1, F58G1.11, C30D11.5, C54E10.t5, Y106G6G.2, rps-25, Y38A10A.10, Y71H2AL.2, vamp-8, F55A3.2, F27C8.11,
C18B12.4, 21ur-5343, gtbp-1, T23B5.3, egl-27, K10G6.8, epg-7, 21ur-9592, Y111B2A.12, srz-5, T06E8.6, uaf-2, T03F7.14, dys-1, sap-140, F59B1.8, M03A1.t2, Y54G2A.57, eef-1A.1, frm-8, F53A10.2, ltd-1, Y75B12B.16, mir-5595, C49A9.10,
timm-17B.1, B0035.18, R06F6.13, Y4C6B.7, T13B5.11, rpl-22, Y38H8A.11, lep-2, ZK39.10, M117.3, 21ur-6622, C09E7.7, 21ur-2243, W01D2.9, 21ur-10291, 21ur-3852, H32C10.101, gap-3, sas-6, 21ur-11534, Y32G9A.2, F44E7.4, Y39A1A.22, F29A7.4, smc-3,
F23B12.10, ser-4, aak-2, F26E4.3, B0524.5, F10E9.5, C27D8.3, tbc-14, plp-2, F25D1.11, Y45G5AM.4, cap-2, zip-4, F59C6.15, 21ur-4851, 21ur-27, wrb-1, Y59A8B.12, 21ur-12854, JC8.17, clr-1, mir-5550, 21ur-3653, F54C9.14, Y43F8C.22,
icd-1, ikke-1, C18H7.16, psf-1, ZK484.6, lron-3, F08B6.6, 21ur-1471, rpn-5, Y69A2AR.18, dap-1, M01H9.4, C11G10.3, T09B4.t2, W09C5.14, sri-29, tcab-1, M142.5, ufbp-1, Y73B3A.25, W04C9.6, ZK546.3, spig-18, Y45F10D.16, ubc-6,
ZK892.6, ZK792.10, F13C5.2, Y51H4A.940, 21ur-7582, ahsa-1, rpl-18A, xrep-4, Y48G8AR.5, rpl-29, 21ur-3165, 21ur-4675, cdk-7, pri-2, rocf-1, Y105C5A.1275, mrpl-35, ckb-4, W02C12.4, 21ur-2239, M02D8.3, T27A8.8, Y71G12B.44, ucr-2.1, T20B3.1,
B0432.10, F49D11.t2, WBGene00016041, Y17D7C.3, orc-3, T10E9.14, klp-19, rplp-2.1, C40C9.7, ZK809.12, srd-11, hrpf-2, ngat-1, 21ur-8660, rict-1, shc-1, Y55F3BR.1, rdl-1, jmjd-1.2, patr-1, twk-5, clec-83, ceh-39, ran-1, div-1,
Y6B3B.12, acl-1, mfsd-8.3, F35F10.1, dnbp-1, K08D12.3, R06C1.10, gfm-1, 21ur-8120, wago-4, romo-1, ajm-1, C15C6.5, bkip-1, immt-1, F56B3.4, T04C12.18, F58F12.5, math-1, 21ur-456, ccr-4, F42G2.t1, F23F12.3, F22B7.t5, phf-31,
usp-39, Y50D4C.5, Y57G11C.1130, clec-2, gly-6, Y10G11A.91, npp-19, Y53C10A.17, tpa-1, 21ur-15225, lgg-2, Y34D9A.8, rpn-3, Y39H10B.3, 21ur-2573, zipt-9, gei-6, nhr-235, fbxa-34, 21ur-1690, drh-2, prmt-9, T08D2.11, Y104H12A.t1, kvs-3,
Y51H7BR.11, famh-136, dnc-6, ndab-2, pdi-1, mrpl-15, 21ur-13828, F53B3.8, gldr-2, F25D7.9, chk-1, W03G11.t1, fbxb-62, 21ur-2360, Y39A3CL.14, acd-5, mir-270, rbc-2, clec-103, Y67D8B.5, lem-2, rfp-1, acr-18, esyt-2, morc-1,
cfap-36, Y13C8A.4, eea-1, C24G6.10, gtsf-1, rsp-7, K02E2.11, psf-2, nuo-1, B0228.7, B0035.3, C28G1.2, 21ur-8297, Y39B6A.t5, malt-1, rpl-10a, 21ur-8866, 21ur-12279, Y54G9A.7, tag-124, dhs-3, tsn-1, C14A4.6, T21C12.9, F31B9.6,
col-63, F47G4.13, R11E3.19, snf-5, srz-97, 21ur-3458, ZC123.8, srx-101, ugt-34, sqd-1, T23F2.10, Y116F11B.13, srx-21, slr-2, hsb-1, C27C12.1, pid-5, Y51B9A.13, 21ur-14524, klp-10, F41B5.11, gmps-1, atln-1, nep-17, klp-13,
21ur-9766, 21ur-14073, nep-23, phka-1, mrt-2, C36B1.11, mrps-21, cdh-1, R12E2.18, B0238.9, madf-1, pdtf-1, 21ur-1867, 21ur-14492, ZC317.1, R03E1.t1, acl-6, nmad-1, Y32G9A.3, sri-33, T20G5.17, Y59A8B.t4, mir-38, rrf-2, F02E9.5,
anr-58, dnj-10, larp-5, Y110A7A.24, Y53F4B.14, F36D3.1, F53C3.1, C08E8.13, C55A6.12, sls-2.10, Y39B6A.75, unc-40, Y7A9D.63, ZK546.18, C02C6.11, ced-5, ZK637.4, Y59A8B.t5, daf-15, glb-31, dlc-1, C18A3.12, B0250.18, F46G11.t2, 21ur-8209,
pmp-2, F22F1.6, K07D4.2, Y22D7AL.10, C08H9.16, lin-59, 21ur-7163, D2062.5, Y41C4A.24, R148.5, 21ur-7713, mir-4935, pqn-94, ZK829.7, nhr-47, kin-35, C54E4.1, F10E9.11, nduf-9, B0454.16, figl-1, 21ur-271, F28F8.t1, acdh-9, isw-1,
linc-22, Y71D11A.8, C06A6.2, F30F8.1, glel-1, cyp-33D3, Y24D9A.6, cyn-7, kin-31, hpr-17, ZK899.9, R01H5.t1, F56A12.5, Y94H6A.3, fbxc-50, glb-14, rotr-1, tag-294, F10E7.5, Y47H9C.12, 21ur-2014, Y39G8B.2, unc-80, C48D1.10, F30A10.16,
Y53F4B.44, 21ur-13752, F56B3.14, col-185, C11E4.8, mlcd-1, snt-2, H34I24.2, C33A11.2, slc-36.2, wbp-4, 21ur-2237, spot-1, pqn-59, vps-28, dyf-19, F10E9.7, R03G8.4, F46H5.2, sdz-7, W04C9.2, F27D4.4, rpl-37.1, Y51A2B.14, spe-17,
F55F10.1, B0491.t2, spsb-2, elb-1, F48C1.6, 21ur-7589, 21ur-6973, B0412.6, W08A12.2, vhp-1, atp-2, sls-2.9, ragc-1, 21ur-13616, far-7, T06D8.9, F22D3.4, rpl-15, C18B2.4, F37F2.4, oga-1, chst-1, arx-7, C36E8.11, C54G4.16,
F08G2.4, ace-4, Y106G6D.5, wwp-1, C26F1.3, Y39A3CL.12, T19E7.25, ldp-1, lido-15, rpl-17, Y10G11A.92, lido-8, spat-3, serp-1.1, ZK20.8, F57F5.7, 21ur-321, B0491.6, Y48A6C.4, 21ur-3227, W02H3.t1, C31E10.5, hil-3, ndx-1, H04D03.5,
dnj-11, T07F10.3, daf-10, T06H11.18, swt-7, C48D1.13, ruvb-1, 21ur-7527, F12F6.13, Y55F3BR.11, klp-11, H08J11.13, mcd-1, ZC404.1, 21ur-13751, F41B4.3, sri-36, klf-1, ugt-53, csr-1, mdt-6, emb-1, mut-14, pole-1, pqn-70,
K02A4.4, ZK816.8, F35D11.4, sdz-1, arid-1, Y53C10A.18, 21ur-2744, T10B5.3, ile-2, F52D10.12, C39D10.t1, mars-1, meg-3, K09G1.1, 21ur-1661, mrps-15, F44E7.13, R05D3.3, col-2, 21ur-13, F49C5.14, pho-11, Y67D2.2, R04A9.3, tut-2,
21ur-12972, egc-3, K07D4.1, F41A4.t1, T12G3.2, W06B4.2, C54E10.t1, 21ur-11631, prp-6, C02B4.t1, T12G3.10, mma-1, F44E2.6, pcbd-1, frl-1, mir-243, nduf-11, ZK688.5, swp-1, F18C5.13, gpa-1, F54A3.7, rps-26, anr-43, paqr-1,
ZK643.9, B0399.t2, app-1, C18A11.t1, Y73B6BL.29, F47E1.t1, hmg-6, R10E11.5, cmtr-1, 21ur-10094, 21ur-2031, W01D2.8, madf-6, F49D11.12, Y53G8B.t3, F55G7.6, 21ur-11694, 21ur-1202, F12F6.17, lin-46, vwa-8, 21ur-2225, T27A3.9, C05C10.7, Y37H9A.2,
ric-3, Y32G9A.13, T23H2.3, F46G10.1, C24D10.6, 21ur-2887, T01B4.3, F52B5.7, Y69A2AR.1, cct-8, F18A12.9, F14F7.t1, lpd-3, C42D8.14, Y51H7C.25, C07A9.9, ZC21.10, K09A11.t1, nsun-1, unc-23, rme-8, Y39G10AR.9, Y51H7C.7, ceh-91, 21ur-1646,
21ur-4482, F09G2.2, Y39A1A.21, lin-36, 21ur-6279, zip-2, ain-1, F56A12.6, B0212.7, 21ur-2241, eif-3.B, smi-1, C32E8.4, F39B2.13, K01A2.14, C43D7.18, 21ur-8161, VW02B12L.2, W02G9.9, F23D12.t2, F25B4.7, pas-3, Y111B2A.33, Y51H4A.938, Y54F10BM.9,
21ur-9683, ubxn-6, F02H6.4, 21ur-3461, C40C9.t1, 21ur-13992, Y43H11AL.1, 21ur-3884, F20H11.4, 21ur-1992, C54C6.9, C14E2.5, 21ur-4880, ego-2, srv-15, F59A1.t7, cdc-6, pqn-21, Y48G8AL.18, exo-1, C31H1.98, elks-1, fdgt-1, nol-10, sel-9,
Y67D8C.23, fust-1, bub-3, F20G2.7, Y53G8AR.10, Y82E9BR.14, 21ur-10296, acbp-1, hpo-36, ZK563.8, 21ur-14894, sls-2.4, Y53G8AL.3, clec-126, F38E11.25, C39D10.1, maph-1.2, rde-11, K11H3.11, enu-3.5, K12C11.6, mes-2, frpr-14, F54E7.10, K12H4.5,
fzy-1, trap-4, F02D10.t2, spo-11, W03H9.2, lin-13, tcer-1, C23H5.8, Y39G10AR.32, mcu-1, C10G8.9, Y43D4A.t2, mans-3, pde-1, mir-8195, K05C4.2, fipr-29, F32A11.1, F55G1.7, 21ur-4285, T12D8.11, wht-7, mbk-1, 21ur-7614, fut-4,
Y73C8B.2, F46E10.13, tebp-2, F26E4.16, his-60, prdx-6, 21ur-8411, B0001.4, ndua-1, 21ur-2005, 21ur-4759, best-8, mppa-1, mut-7, nse-4, ZK262.16, nola-3, T07D3.12, Y39A1A.16, F19B10.1, K09H9.5, nol-56, F56D12.11, tufm-2, crh-1,
rab-3, Y55F3BR.t1, Y53H1C.4, fbxa-37, gldi-8, C35E7.t1, pqn-20, H41C03.3, linc-93, vps-72, hmgs-1, B0454.12, F44E2.8, F59C12.9, taco-1, 21ur-1461, ins-33, C18C4.17, 21ur-2317, pro-1, Y43F8C.t4, copg-1, K04C2.t1, F08A8.10, Y92C3A.7,
21ur-14724, F02D10.14, K07C5.11, Y65B4BL.3, sri-5, F56C11.3, Y38E10A.30, 21ur-15376, immt-2, sptf-3, C36A4.4, acdh-3, ZK1067.t1, Y37A1A.4, mtm-3, 21ur-14347, ZK783.t1, pinn-4, W02D9.2, 21ur-1054, 21ur-5661, T05A12.3, rtcb-1, Y54G2A.t3, Y80D3A.15,
F22B3.16, K05C4.10, F16A11.9, irld-63, oac-1, B0041.11, mir-5594, his-61, D1007.20, F54D12.21, Y48A6C.1, C15C6.t1, 21ur-14023, arx-2, Y47G6A.22, Y51H4A.935, Y75B8A.23, B0041.9, sre-21, F36G9.13, rpa-2, 21ur-8074, linc-82, srx-93, R06C1.7,
ZK697.16, ifas-3, ubq-2, Y6B3B.1, 21ur-7505, uggt-1, M01E5.2, B0250.16, marc-6, Y105C5A.1268, F55C9.11, linc-73, tra-3, 21ur-2787, H27M09.5, K08F11.6, sre-23, 21ur-14406, DY3.10, 21ur-8348, mbf-1, Y39B6A.3, rib-2, aps-1, B0491.t1,
ZK816.3, ttr-24, Y53G8B.3, unc-76, Y57E12AL.1, C08E8.14, T27E7.10, Y17D7B.4, Y66D12A.21, nprl-3, C17C3.22, W02G9.t1, thoc-5, C24H11.t1, pde-2, ekl-4, Y50D7A.8, fkb-1, 21ur-1117, 21ur-3943, T12D8.5, cest-15, C33B4.4, Y4C6B.99, R08E3.3,
F15D3.t1, pix-1, R01B10.7, srt-72, 21ur-6817, fog-1, zyg-8, sri-60, Y55B1AR.2, F38E9.8, eas-1, linc-143, rfl-1, zip-7, daf-22, F59C6.18, T10B9.11, soap-1, rbx-1, T01C8.9, rab-18, eri-12, ZK678.t4, 21ur-9765, T04A8.8,
21ur-13232, hcp-3, F59A6.11, trpp-10, abtm-1, set-21, 21ur-14536, F32B4.11, lgg-1, cct-5, 21ur-6227, 21ur-14609, C26D10.4, F29C4.12, T02G6.12, W02G9.7, Y97E10AR.6, ndc-80, vrp-1, his-37, F02H6.t1, rpl-28, pir-2, F36A2.7, mob-2,
T26E3.16, miz-1, Y40B10A.9, 21ur-12457, ZC443.8, H06I04.t1, Y46E12BL.9, C26E6.15, C14A11.9, znf-782, F52C6.2, F11C1.1, xpd-1, Y49E10.16, R07E5.7, fbxa-210, W03G1.2, cox-6B, mnk-1, aptf-3, npp-12, rsy-1, rsu-1, rcat-1, trm-1,
tfg-1, trap-2, C34G6.13, nduc-2, F26F2.7, kin-29, Y53G8B.1, spsb-1, mcm-10, rsa-2, 21ur-7813, nssp-13, cisd-3.2, 21ur-2075, Y106G6G.1, Y56A3A.7, 21ur-58, Y116A8C.3, Y92C3A.5, spe-19, C53C11.4, ZK632.9, Y82E9BR.t1, cyp-25A5, Y7A9D.66,
Y47D3A.14, F49C5.15, 21ur-3406, D2096.5, F22D6.14, F46F2.12, 21ur-3838, F48F5.6, Y37B11A.3, Y71H2AR.2, gcn-1, 21ur-1438, his-3, mrpl-18, dbt-1, syx-16, sls-2.15, Y54G2A.58, atg-16.1, C14B1.2, clpf-1, B0205.9, Y41D4B.4, T06G6.15, mrps-31,
21ur-11772, eme-1, F53F8.5, F33H2.3, C28G1.9, srz-84, F40D4.17, cct-6, C08F8.13, 21ur-6708, 21ur-7665, C09H10.20, linc-4, Y37A1B.336, C49H3.14, nifk-1, 21ur-9228, 21ur-660, ZC317.7, T07A9.15, 21ur-6072, mac-1, Y24D9A.7, C23G10.1, cpn-3,
eif-2Bgamma, hpo-10, hst-6, 21ur-2950, F13D12.3, egas-1, hrg-10, Y71H2AL.3, 21ur-10328, C47A10.t4, rps-7, T24A11.5, K04G2.15, Y75D11A.8, gcn-2, sax-2, F32B4.9, C30C11.14, sir-2.1, 21ur-7930, 21ur-4169, coa-3, rbg-3, madf-8, R10D12.13,
C17F4.2, Y104H12D.6, Y105C5B.19, mcm-3AP, ehs-1, 21ur-1871, serp-1.2, Y22D7AR.t1, alh-9, mir-229, T03F1.11, mig-14, 21ur-12883, ZK970.10, T28D6.15, 21ur-11937, cor-1, C13A10.5, 21ur-5848, eef-1G, F13A7.12, Y37E11AL.13, nhr-240, rga-3, 21ur-8481,
Y43F8C.t3, lsy-13, vps-37, pifk-1B, rpl-41.2, melo-1, F56F3.10, Y54G2A.44, W03F8.4, rps-19, utp-20, C45G7.12, F15G9.t1, M106.3, rps-24, bath-7, syp-4, linc-118, scpr-1, C06A5.3, pad-2, dagl-2, tsp-21, dad-1, T07F8.4,
21ur-11622, Y60A3A.23, Y50E8A.12, lgc-44, W03F9.9, 21ur-944, Y69H2.t1, gln-5, F43C9.t1, nasp-2, C03A3.2, set-23, col-38, T13F2.6, Y39G8C.10, Y47D3A.35, atg-9, noca-1, cpar-1, ZK673.4, arp-11, prp-8, nduf-7, C34C12.9, K10D2.5,
gpd-4, ppm-1.D, gmpr-1, 21ur-4559, F59A2.5, tig-2, VF15C11L.1, C16C10.13, drd-50, 21ur-7563, 21ur-1216, 21ur-9165, fdx-2, unc-50, F16G10.6, T04F8.2, F09E5.9, cert-1, dsb-2, rnh-2, gcc-1, ugt-40, lin-38, Y18H1A.15, Y51H4A.23,
mir-8193, rps-14, T22C1.12, ZK1053.2, plk-2, Y92C3A.t2, ztf-9, frm-10, cest-5.1, 21ur-692, col-104, cest-13, ppm-1.G, W09G10.8, ins-37, F01D5.12, 21ur-12748, tag-325, gcy-28, acsd-1, rnp-2, F14H8.8, B0361.13, kola-5, Y119C1A.1,
ril-1, paa-1, old-1, Y75B8A.58, mppb-1, cyk-4, C14B9.t2, 21ur-3065, sri-67, eef-1B.2, F11A1.t2, ash-2, W02A11.t1, 21ur-6561, mltn-3, Y50D7A.15, W04G5.8, flwr-1, Y54G2A.50, nhr-191, Y41E3.7, F22D3.5, C25H3.16, 21ur-12759, sqv-6,
prp-19, R12E2.13, 21ur-13037, elo-8, 21ur-14053, BE0003N10.5, C02C6.13, 21ur-7197, angl-1, F08G2.5, mcrs-1, R05G6.5, hsp-3, dnj-19, Y22D7AL.18, ins-17, T28A8.3, 21ur-2804, vdac-1, F14F7.6, aco-2, E01F3.3, F56D1.14, 21ur-7370, Y119D3B.10,
pash-1, Y116F11A.6, sld-2, 21ur-13723, Y24D9A.9, 21ur-4872, 21ur-70, 21ur-7402, aakg-1, ZK524.4, 21ur-3990, C16H3.3, F28H6.4, Y75B8A.31, R03E1.t2, linc-8, mex-3, mekk-3, jhdm-1, isp-1, C16A3.11, pqn-27, C54G4.11, B0280.21, F01D5.13,
rpl-38, F49H6.12, H10E21.4, algn-13, fahd-1, cpg-22, fkh-7, T03E6.2, H36N01.4, Y17D7C.2, mtm-5, F37F2.2, C16H3.6, 21ur-2771, 21ur-8535, sup-7, mks-1, Y73B3A.18, enee-1, bir-2, zip-12, tbca-1, Y82E9BR.3, BE10.3, rtw-5,
fbxa-217, dus-2, prpf-4, T24A11.8, lgc-9, aka-1, fbxl-2, Y111B2A.34, osgn-1, C27H6.5, Y119D3B.12, T19F4.6, C55A6.10, Y119C1B.10, K10G6.5, F15B9.14, rpl-5, sup-35, T11F9.10, fipr-17, hmg-12, Y49F6B.16, pghm-1, vab-19, vglu-2,
ucr-1, C09D4.3, fib-1, K07E8.7, Y39G8C.13, hpr-9, nasp-1, din-1, C02F12.t1, K04F10.1, Y39A3CL.7, tag-123, Y43F4B.10, srh-113, sri-61, snf-6, 21ur-9155, ubc-3, pqbp-1.2, swt-4, Y39B6A.27, Y113G7A.14, mir-40, F53G2.2, ZK484.9,
irld-27, Y22D7AL.6, C02B4.t2, F09E10.10, 21ur-9312, srh-100, ints-11, C15C7.12, rde-4, tag-266, vha-19, lin-24, Y111B2A.25, cox-14, 21ur-5975, 21ur-4044, Y46G5A.18, pcmd-1, R06C1.8, rpl-21, ZK262.19, F11D11.15, Y38F2AR.14, nhr-121, nsf-1,
F54D5.7, T28D9.13, Y52B11A.3, ttc-37, F35A5.8, Y43F8C.13, glb-7, Y39B6A.5, Y73B3A.t1, ndnf-1, 21ur-13713, C44B7.t1, srh-89, Y51H7BM.2, F49F1.16, slc-30A9, F38B7.13, golg-4, 21ur-10088, soem-1, snu-66, F09C6.10, 21ur-8663, B0344.t3, 21ur-12485,
C16C8.12, ska-1, pig-1, nhr-35, F49D11.13, clh-5, rde-2, C43D7.13, otub-2, 21ur-2569, cnk-1, 21ur-11137, Y43D4A.5, C43D7.17, pptr-2, F41A4.3, vha-8, K11H3.9, cas-1, C02C6.10, str-148, sbp-1, T27A3.12, nhr-255, 21ur-11908,
Y57G11C.3, W07E6.5, spe-39, mrpl-17, linc-51, B0336.16, 21ur-10651, nsun-5, C14C10.8, clec-254, F56D12.t2, F37H8.6, 21ur-14920, usp-4, 21ur-4240, F47G6.t1, C14B9.13, 21ur-7379, slc-25A42, pqbp-1.1, BE0003N10.t1, C24H12.13, pms-2, F25D1.7, R31.6,
fars-2, 21ur-3398, C37C3.9, Y54G2A.t4, blos-2, T24H10.11, F47B7.2, ZK380.2, F23D12.9, lpd-7, ZK20.9, tos-1, T23F11.10, sre-44, 21ur-5397, egg-5, C24D10.4, B0399.t12, C14E2.1, F36D1.16, Y54E2A.4, rft-2, dnj-9, fbxa-71, mrck-1,
H06I04.13, 21ur-7191, Y7A9D.62, K07E8.13, ify-1, ufd-2, C08F8.3, skn-1, T06D8.11, F17H10.8, perm-3, fbxa-111, C07A12.19, H06I04.12, atg-18, C16H3.7, nhr-212, F49E7.t1, anr-38, aqp-9, cyp-33C2, Y38F2AR.16, txdc-9, vab-23, T04D3.t2,
Y67D2.t1, sms-5, 21ur-1697, txt-8, F40F4.7, W05F2.9, T28F2.2, B0399.t13, Y66D12A.7, C06B8.15, 21ur-7638, 21ur-10542, Y48A6B.3, Y75B8A.41, ZK945.15, F12F6.11, B0399.t8, ccdc-47, F15B9.t1, cgh-1, C33E10.9, mir-8204, 21ur-8713, 21ur-4574, Y113G7B.t1,
ergo-1, pdi-3, C34D4.10, Y71A12C.3, T22G5.3, vha-1, F01G4.6, C53D5.5, Y73B3A.30, K09F6.10, T26E3.4, W09D6.t1, F43C11.14, F56C3.t1, Y43F8C.t1, R13A5.16, C05C10.3, C28A5.7, 21ur-932, Y48C3A.5, Y37A1B.333, H10D18.5, F29F11.20, ZK643.2, B0336.14,
C09E9.1, 21ur-15160, unc-112, C08B11.13, 21ur-7664, set-9, immp-1, blos-4, 21ur-1030, gmeb-1, ivph-3, Y38E10A.33, xpo-3, Y47C4A.1, phb-2, F20D12.12, C17C3.23, Y55F3BR.9, C18A3.14, rbd-1, rpl-19, vps-2, rab-14, mev-1, F53H1.3,
slmp-1, wee-1.3, Y62F5A.14, sel-10, 21ur-2298, F32D8.14, F31E9.8, 21ur-4890, spp-29, F57G12.6, F39F10.2, Y41D4B.33, glb-34, 21ur-2153, T06E8.4, Y46E12BL.2, 21ur-6308, herc-1, syp-5, T04C10.8, K09F6.13, pgph-1, T20B6.2, ZK1320.9, cdk-9,
21ur-13443, clec-57, ZK899.10, lfor-1, Y73B3A.20, cic-1, T22B7.11, 21ur-12703, ZK617.18, ttll-4, eri-5, mrpl-37, nspf-1, B0250.5, orc-1, M88.11, F53G2.10, pdhk-2, mir-1830, glit-1, sucl-1, cec-5, Y68A4A.12, sdha-1, 21ur-6721,
Y46G5A.40, ZK1307.1, T13F3.10, C54E10.t3, ufd-3, T26C12.1, snpc-3.4, mir-2214, oxy-4, 21ur-3397, B0454.8, rap-3, col-84, 21ur-2039, F55A3.7, Y119D3B.26, nkcc-1, nhr-61, 21ur-6356, smy-2, ZK632.2, cav-2, Y53G8AM.8, H05C05.2, Y47C4A.t1,
F30A10.9, gly-10, F10D2.13, rilp-1, Y50D4C.10, agt-2, mgrn-1, M02B7.2, Y73B6A.6, F37B12.3, dli-1, Y73B3A.26, 21ur-5113, Y7A5A.2, Y65A5A.t1, W09G3.14, 21ur-6307, smn-1, rpn-2, C49H3.3, T06D10.3, 21ur-14806, C47G2.6, irld-28, srpr-2.2,
21ur-15236, ppcd-1, rsp-2, 21ur-3792, clpr-3, sucg-1, 21ur-5149, Y41E3.460, W04A8.2, F54A3.6, 21ur-1139, 21ur-6535, fbxb-4, misc-1, C14B9.10, T05F1.4, ZK370.11, F19H8.t1, Y82E9BR.28, Y37F4.12, algn-7, C28G1.t5, 21ur-14900, Y48C3A.18, taf-3,
ZK622.4, wdr-5.1, K07C10.5, H06I04.10, dld-1, H37A05.5, 21ur-9048, rpl-30, klc-2, H08J11.t3, 21ur-573, 21ur-9313, vha-10, 21ur-13266, mpz-3, ZK154.8, tyra-2, apb-1, 21ur-2906, fbxb-106, 21ur-13132, 21ur-13577, lig-4, 21ur-9337, Y45G5AM.7,
lsm-1, rga-1, Y41C4A.29, sri-4, mus-81, nhr-142, 21ur-13979, 21ur-842, fbxb-69, Y14H12B.2, F54B11.5, F11A6.10, nuaf-5, rpac-19, nfyc-1, akt-2, C27D8.2, CE7X_3.2, R52.12, Y9C9A.111, gly-13, adr-1, 21ur-10044, gfi-3, Y119D3B.14,
Y50D4A.4, F10C1.16, eif-1.A, haf-9, 21ur-11737, dhhc-4, clec-172, 21ur-3826, 21ur-483, F28F8.t3, 21ur-1844, 21ur-2195, Y53G8B.t9, 21ur-772, srg-18, F40H6.t1, pdp-1, Y37E11B.16, arf-1, ZK678.11, fncm-1, lec-12, ruvb-2, T28D9.1, 21ur-1298,
Y26G10.1, F49C12.12, eor-2, W07G1.8, nhl-1, K02F2.11, mir-66, C54E10.10, Y54G11A.3, Y22D7AL.19, K09C8.11, mrpl-45, T11G6.5, M57.t1, ZC477.3, K01A11.8, lin-54, T14G8.3, hrg-1, nhr-49, 21ur-13808, nssp-10, Y39A3CL.3, F56D12.t3, pdi-2,
rec-1, F28F8.12, F44A2.10, B0393.12, oops-1, pbs-3, zipt-1, Y105C5A.1272, M162.9, alh-1, F47D12.9, Y73B3A.23, B0410.3, mir-1832.1, Y22D7AR.3, eif-3.I, Y37E11B.11, hpo-2, eelo-2, mrpl-46, 21ur-14399, Y38F2AL.12, B0280.22, mir-52, C05H8.4,
nos-3, F38A5.2, uev-1, LLC1.120, rte-1, F07H5.5, W01D2.7, F42G2.10, R07E5.16, Y24D9A.10, Y71G12B.37, B0399.t5, kin-14, K11H12.13, ZC262.7, Y25C1A.t1, R04D3.t3, C03H5.5, gly-5, R03H10.6, acr-17, 21ur-6610, pcaf-1, Y48E1C.1, Y39E4B.16,
Y108G3AL.9, Y73B3A.24, C33A12.4, C45B11.9, sws-1, ccdc-12, 21ur-5894, bath-44, Y37E11AL.2, lin-35, F47F6.12, C54E10.t4, C17C3.2, fan-1, 21ur-9930, ZK994.7, 21ur-8216, C42D4.13, sre-9, 21ur-13021, cbn-1, arl-13, R12B2.7, 21ur-9782, T19C4.11,
algn-3, mif-4, snpc-3.3, F17H10.t1, aat-3, 21ur-7304, R06C1.12, pgk-1, pqn-87, K08D9.5, T10B5.2, K08F11.1, C40H5.t1, 21ur-12031, 21ur-6338, Y94H6A.5, K10D11.7, Y54E10BR.2, srbc-79, K11H3.t2, C24G6.11, 21ur-308, Y71G12B.32, C39B5.15, npp-13,
gsr-1, pfd-1, Y71F9AL.21, maa-1, linc-42, eif-6, BE10.5, ZK1055.7, smg-8, rps-13, mafr-1, WBGene00017915, lin-45, mif-3, melo-2, pqn-83, Y119D3B.23, ttb-1, tent-5, hsd-1, C41C4.9, rad-54.L, Y69A2AR.42, T18D3.t1, E03E2.2,
21ur-2561, 21ur-7914, 21ur-253, Y57G11C.8, W04A8.1, C54H2.10, Y105C5B.t2, nft-1, avr-15, mrg-1, klp-15, glrx-3, 21ur-15659, T12G3.9, 21ur-11866, 21ur-1872, yju-2, 21ur-4144, tln-1, lsy-2, C03C10.5, dab-1, T26H2.15, M70.10, tmem-107,
K09F6.3, F40F9.15, rps-10, erfa-1, dcp-66, col-72, R01H5.2, 21ur-12654, ztf-7, sam-4, nlp-99, 21ur-11143, Y32H12A.8, K02B9.6, chaf-2, F31B9.5, gln-6, Y39G10AR.11, 21ur-14295, ipgm-1, 21ur-11479, F44E5.7, lem-3, gars-1, R160.11,
mdf-1, bath-34, 21ur-3044, F44E5.5, Y37F4.10, mec-6, frm-1, Y51H7C.18, cpsf-1, 21ur-5404, Y53F4B.6, T01B4.5, C26E6.14, Y70C5A.t1, tiar-2, daf-18, ZK678.t2, fbxa-95, ppgn-1, T07D3.5, Y53H1C.8, F31B9.3, Y51A2B.2, ZK154.6, T13G4.7,
ent-1, pfd-4, dgat-2, F23F1.5, F17C11.4, mir-8189, grld-1, E01G4.7, gck-2, swsn-4, C34C12.11, chin-1, F01D5.1, 21ur-9399, T19C4.12, linc-81, 21ur-13831, hsp-16.2, pigm-1, Y55F3AR.2, gdh-1, dpy-23, C08F8.9, dolk-1, F59B10.7,
Y116F11B.11, lin-23, C17E7.9, F58D5.3, Y54B9A.1, 21ur-5389, daf-19, ZK858.6, eif-2gamma, Y54G11A.2, mff-2, F38E11.10, T06G6.13, Y38F2AL.9, T25G3.1, F49E7.t2, C01C4.5, T06G6.14, eif-3.J, tsen-2, tag-353, Y48G9A.17, W09C3.4, H35B03.2, 21ur-3175,
Y54G2A.28, Y53C10A.t1, abce-1, C50D2.10, rde-8, K11E4.t6, car-1, Y39B6A.70, C09H10.11, M163.19, E03E2.t1, Y17G7B.12, rpl-23, clec-4, tbc-20, fkb-2, dpsm-1, Y17G9B.5, 21ur-12945, C48D1.12, sas-1, T06H11.17, C39F7.7, ZK354.9, M02F4.t2,
swsn-1, rnf-121, Y51H7C.28, dpf-3, fbxb-100, Y7A5A.t1, hil-7, cutl-20, C08E8.10, let-630, T05A8.t1, cye-1, npp-8, Y71A12B.24, 21ur-761, F32E10.9, T06A10.107, 21ur-1133, Y48G9A.9, T26A5.10, ttc-5, T28D6.14, 21ur-8072, sls-2.16, 21ur-10890,
tag-267, rpl-36A, Y39B6A.31, gad-1, szy-20, fbxa-176, mir-1832.2, hrpr-1, ssup-72, F47E1.13, fdps-1, Y14H12B.1, Y54G2A.70, dnc-4, 21ur-1545, K06H6.6, T01B4.7, F39G3.3, nlp-21, Y37E3.21, Y73E7A.1, M04F3.2, F25H2.4, cua-1, Y40H7A.4,
21ur-12295, T23F11.7, wrt-3, ZK795.3, pdi-6, Y74C9A.9, 21ur-15434, 21ur-8302, C08E8.t3, C37A5.13, gphr-1, Y39A1A.28, Y43F8C.t9, pid-3, Y43F8B.1, C37A2.t1, Y57A10A.38, 21ur-7050, Y57A10A.24, Y71A12B.31, pfd-3, Y41D4A.4, F56D12.t1, W10D9.3, 21ur-6651,
F56F11.t1, Y73B3A.3, 21ur-13758, jmjd-4, R04D3.t2, ral-1, grsp-3, C30E1.t1, 21ur-2355, him-17, F14B6.t1, K03H1.7, H09I01.2, ZK994.9, 21ur-5465, T04D3.8, rcor-1, 21ur-12150, D1005.4, ZK1127.5, W08E12.7, sms-3, Y39A3CL.11, unc-45, F15D3.9,
ZC239.4, Y75B8A.19, F22H10.6, R102.4, F29G9.10, 21ur-11975, tra-1, evl-14, gst-7, eat-16, clec-150, F07H5.13, F44E5.10, impt-1, enu-3.1, ndua-2, egg-4, C16C8.14, C14C6.2, T04C12.15, Y43F8C.t7, ccct-1, drap-1, C04G6.4, C37A5.15,
unc-16, K06B9.2, 21ur-8675, F22F1.t7, AH9.7, T07A9.12, flp-23, T23G11.12, K11H12.8, srpr-1.1, Y43F8C.t8, T26E3.14, unc-85, F35C11.5, T27D1.4, znf-706, srw-112, Y71G12B.2, fbxa-122, Y105E8A.13, W04G5.16, C54E10.6, C04A2.14, 21ur-1113, Y32G9B.1,
21ur-3793, smrd-1, T28B8.1, F53B2.7, hrpu-1, K09E4.4, 21ur-9915, F59C12.7, B0546.4, hpa-2, F37C4.5, Y71A12C.4, 21ur-14207, F11H8.6, rpb-11, dct-12, F54D12.t1, trmt-10A, Y17G7B.18, umps-1, fbxa-114, Y67D8C.17, F56D1.8, R06C7.12, 21ur-2607,
21ur-15296, madf-2, drr-2, F25E5.1, 21ur-7368, gplb-1, H08J11.t5, Y71G12B.35, sftb-1, rnf-1, pcn-1, K03B8.t1, sls-2.18, F54D8.6, M01E10.4, ZK973.8, taf-4, Y57E12AL.6, F55C10.8, Y108G3AL.2, W04D2.14, K11E4.10, Y56A3A.41, tomm-20, Y77E11A.19,
lst-5, T08B2.13, snr-2, nduf-2.2, 21ur-2469, 21ur-13256, spd-5, C15H11.11, 21ur-138, mam-6, imb-1, W04G5.11, 21ur-5942, C40H5.13, F09F7.6, tsen-34, sup-9, C02D4.15, chmp-7, pph-4.2, ddx-10, Y53G8B.2, W09C5.12, hil-5, rps-28,
K03H6.9, 21ur-2517, slcr-46.2, C46G7.5, srf-3, pqn-53, Y95B8A.6, cey-4, unc-69, 21ur-13437, linc-169, fbxa-212, Y97E10B.12, 21ur-5743, czw-1, jun-1, atgl-1, rps-4, rig-4, atfs-1, 21ur-7778, BE0003N10.t5, F22E12.9, B0393.10, F40B5.2,
Y77E11A.t3, 21ur-15099, Y66D12A.3, Y62E10A.20, Y104H12D.9, nape-1, 21ur-6771, W06H8.5, Y111B2A.1, mcm-2, Y54G11A.17, nfi-1, Y23H5B.10, pap-1, T24A11.7, lmp-1, C27H5.9, W07G1.7, klc-1, Y51A2B.8, T01D3.6, nssp-71, Y59A8B.t1, C54D2.14, mrpl-10,
21ur-8991, 21ur-4172, wht-2, F54C9.16, rpl-24, Y62E10A.6, D1046.11, C47A10.t5, fbxc-19, B0495.9, 21ur-7281, gob-1, B0250.12, 21ur-6178, C46F11.4, 21ur-4484, W04A4.8, nhr-34, W03D8.2, elt-6, glna-3, rpl-35, cct-3, Y18D10A.3, tag-65,
21ur-7269, Y75B8A.13, clec-53, ZC13.1, mtq-2, linc-153, acl-13, mir-36, Y60A3A.t1, lev-9, 21ur-8889, sup-6, D1007.15, C16D9.11, Y32B12B.t1, Y57G7A.5, H27M09.6, E01H11.t1, M70.13, C14E2.6, Y55F3AM.9, sls-2.5, B0524.7, T16G1.18, F31E9.t1,
rsp-5, W03F9.1, F52C9.t1, 21ur-7348, rsp-6, D1046.6, F21C10.10, itsn-1, T01C3.12, B0228.t1, F18A1.7, 21ur-13124, 21ur-5790, zfr-1, Y51H4A.939, C06G1.t1, gstk-1, R04E5.9, F13A7.11, mom-1, rbm-12, C39B5.5, H17B01.t3, tag-30, K06G5.6,
cey-2, zhp-2, M117.8, R173.11, hyls-1, Y119D3B.t1, F36D1.12, sgt-1, ipla-3, ZK262.18, D2062.4, clec-169, F20D1.13, Y67D2.t3, efl-1, T08B2.t1, simr-1, copz-1, clec-104, F28D1.13, F29G9.19, 21ur-13595, T15B12.t1, tipn-1, ave-1,
F26F4.5, C15F1.14, scc-2, F07C6.5, 21ur-11589, apx-1, 21ur-1121, 21ur-5867, K09C6.8, Y65A5A.t3, Y62F5A.16, C02B4.8, gsy-1, mboa-6, atg-16.2, cpr-9, bath-42, F32D8.13, F41H10.3, sdc-2, egl-4, C05D2.13, ahcy-1, rpl-27A, 21ur-9674,
21ur-3374, lin-44, F11A6.9, pdr-1, rps-27A, nuo-2, 21ur-64, cls-3, fbxb-97, 21ur-12726, 21ur-7892, F49E7.t3, F13G3.10, kel-3, R06F6.8, mel-28, R186.8, T04C10.9, Y44E3A.1, unc-108, F55A11.10, Y57G11C.1142, chl-1, mog-4, R05H5.3,
fbxa-3, Y105C5A.1283, 21ur-4179, vps-24, ubr-4, slc-28.2, cmtr-2, W06B4.1, sls-2.14, rps-9, 21ur-2518, F22D3.7, 21ur-11493, 21ur-8185, B0454.26, rpl-7, 21ur-5535, mlc-5, math-33, srpa-72, 21ur-10710, 21ur-887, rga-8, supr-1, mir-800,
bcmo-2, Y40A1A.2, tmem-120, his-4, C33C12.12, Y39A3CL.13, wip-1, F56F11.1, srx-41, Y7A5A.3, T21F2.3, hut-1, srab-12, mex-1, F13D11.9, Y59E9AL.36, uad-2, rps-3A, chd-1, srp-1, C34B7.1, 21ur-10941, gla-3, rike-1, zhp-4,
K02C4.8, F57A8.9, ari-1.1, M01F1.9, ddx-17, gtf-2H4, T26E3.15, F59C12.4, C02D4.10, eef-1B.1, R04F11.2, madf-11, T23F1.9, F53E10.6, C16C4.18, R06C1.13, F22F1.5, ttr-25, 21ur-10279, C16A11.2, iff-2, pisy-1, T03F7.8, ZK1290.22, ech-1.2,
T06A10.2, dscc-1, micu-3, T23G11.11, sqv-3, hpo-18, nhr-68, M04F3.4, T28B11.1, Y50D4C.6, K10B2.4, Y54F10BM.13, F01D4.5, R10F2.4, C35B1.t1, F11A6.14, ubr-5, pold-1, zyg-9, 21ur-4777, alg-2, mog-3, vha-13, mrpl-49, wts-1,
dhc-1, spl-3, oxi-1, attf-2, Y39A3CL.9, 21ur-8949, C11G10.t1, 21ur-10940, snrp-40.1, pqn-71, cdc-73, rpl-13, ptp-1, rpl-4, 21ur-5049, efr-3, eef-2, Y71H2AM.20, C03B8.3, 21ur-11598, ZK899.t1, spin-4, T22A3.11, 21ur-13908, Y49E10.36,
C49A1.17, M28.13, snr-1, rab-7, cyn-1, hsp-16.41, F25B4.4, cyn-10, 21ur-2674, cogc-4, pfs-2, spcs-2, C02F4.11, nprt-1, mdt-15, snf-10, top-2, T21E3.2, cup-2, 21ur-2842, manf-1, pabp-2, Y105C5B.15, F14B6.t2, 21ur-14172,
wrt-5, clp-6, pdhb-1, nas-4, K12H6.15, F58F6.t1, 21ur-14817, K04F10.7, Y54G9A.15, F49D11.t1, rfth-1, F21D5.7, clec-115, 21ur-2903, sta-1, C14B4.t1, mir-41, rbg-2, ZK154.t3, coa-4, picd-1, lig-1, 21ur-12356, F11D11.19, Y71H2AM.6,
21ur-11924, hgap-2, mcm-7, nhr-32, rps-6, F33C8.7, ife-2, cox-10, Y51H7C.26, ZK617.8, WBGene00021822, 21ur-3580, K12C11.3, tag-342, 21ur-13978, apg-1, srt-61, W01C9.6, H06I04.14, Y39B6A.69, Y53F4B.48, Y43F8C.t2, Y7A5A.t4, H14A12.3, anr-48,
Y73B3A.4, pals-22, F59G1.4, F26E4.14, Y51A2D.38, F14B6.8, 21ur-1504, mir-64, 21ur-6630, 21ur-7025, ucr-2.2, B0041.8, F56C9.10, nit-1, W04B5.3, rpl-32, fce-2, K10B3.5, K07C5.13, 21ur-15609, K07A1.19, WBGene00021577, 21ur-15210, C09D4.6, Y71F9AM.7
